Organism: Homo sapiens
Source: miEAA, NPInter mature

microRNAs (5):
hsa-miR-106a-3p hsa-miR-324-3p hsa-miR-488-3p hsa-miR-7-2-3p hsa-miR-758-3p

microRNA set: RP11-43F13.3
